Organism: Xenopus laevis
Source: Alliance of Genome Resources disease annotations
Evidence codes: IEA electronic annotation

Associated genes (2):
- arid2.L (AT-rich interaction domain 2 L homeolog): implicated via orthology, IEA based on ARID2 (Hsa)
- arid2.S (AT-rich interaction domain 2 S homeolog): implicated via orthology, IEA based on ARID2 (Hsa)

Disease: Coffin-Siris syndrome 6
A Coffin-Siris syndrome that is characterized by short stature, sparse hair, mild to severe intellectual disability, coarse facial features, and variable behavioral anomalies and that has material basis in heterozygous mutation in the ARID2 gene on chromosome 12q12.
Identifier: DOID:0080297
Synonyms: ARID2-RELATED BAFOPATHY; ARID2-RELATED CONDITION; ARID2-RELATED DISORDERS; CSS6
Parent terms: is a Coffin-Siris syndrome
